# Alcoholic Intoxication

Organism: Homo sapiens
Source: Harmonizome dataset HuGE Navigator Gene-Phenotype Associations
Set type: phenotype
Association: gene-phenotype associations by automated GWAS curation
Measurement: genetic association by text-mining

Genes (11):
ADH1B ADH1C ALDH2 DRD4 GABRA1 GABRA2 NR3C1 OPRM1 OXTR PER3 SLC6A4
